# SNAI2 (snail family transcriptional repressor 2)

Organism: Homo sapiens
Source: ChEA3 tissue library, other lower GI
Content: genes co-expressed with the factor in samples of this tissue

Co-expressed genes (300):
SLC2A10, NID1, S1PR3, HOXD10, NIPAL2, NR2F2, TMEM39A, XPOT, KCTD7, MBNL2, MORF4L2, LPAR1, TEAD1, PWWP3B, PRRX1, STS, SETD7, SPIRE1, ZEB1, JAZF1, FOXJ2, ANTXR1, VEGFC, DSEL, SOCS5,
PXK, CDK2AP1, SPART, MAMLD1, EDA2R, MMGT1, WASF3, DDR2, RP11-339B21.8, PCYOX1, UST, RHOQ, ELOVL5, PCDHGA7, WNT5A, ZKSCAN8, CALU, ACVR1, NALF1, BACE1, KIF26B, BAG2, FOXL2NB, RECK, TFAP2C,
ERMP1, FAP, RP11-111F5.2, FGF7, ALDH1L2, FBXL7, F3, MINAR1, SEMA5A, ADAMTS12, FNDC3A, AC012065.5, PHTF2, MASP1, PRNP, SERINC4, UBQLN2, SERINC3, ATP2B4, FRMD6, SH3PXD2A, PCDHGA9, OTULINL, TSLIG3A, RAB23,
PCDHGA2, TMEM43, LAPTM4A, MTMR2, DUSP7, SRP68P3, POLR2M, CDH13, GPNMB, WWTR1, CLIC4, PCDHGA11, DIPK1A, TPM4, ARMCX2, PPM1AP1, NT5E, LOX, C14orf132, KLF17P2, ZMAT3, SPOCK1, RNF182, ATMIN, DZIP1,
CD44, PEAR1, CREB3L2, SEPTIN11, PCDHGB2, FBLN5, CUX1, FAM171B, RP11-598P20.3, ZNF516, LRCH2, TRERF1, MOSPD1, PCDHGB7, ADAM9, ADRA1D, RANBP9, TRAM2, MAP1LC3B, RP4-614C10.1, PLBD2, STON1, PRRG1, C21orf140, THBS2,
APBB2, RP11-792A8.3, KCNK2, ZCCHC24, DCTN4, RBMS1, CLMP, WNK1, GPR137B, SPARC, STX2, PTGR3, VGLL3, PID1, RP11-730A19.9, VAX2, KCND2, MXRA7, LATS2, MCC, KLF7, CYP2F2P, PHF21A, RP5-1142J19.2, TAF9B,
BDKRB2, UBFD1, SHC3, TSHZ1, EOGT, MDFIC, PRRC1, MTND4P14, ANGPT1, KDELR3, RHBDD1, LEPROT, LRP12, CTA-253N17.1, ARCN1, PSD3, SLC71A1, TIMP2, PRKCA, PLSCR4, POGLUT2, PXDN, RNF150, GJA3, CRTAP,
PRR16, PCDHGB1, LOXL2, RYBP, FGF2, COL5A2, SLC7A6, DPYSL2, KIFBP, TMEM185B, PDE7B, LTBP2, PABIR1, CD109, BPNT2, CSRNP2, STT3A, TPST1, MPZL1, TSSK5P, RBM24, FADS2, PCDHGA3, CALD1, PRPS2,
ZNF449, PLPPR4, ASAP1, NSMAF, CH17-164J11.1, WASF1, COX7CP1, PDGFRB, ADAMTS1, RASL11B, SRPX2, RHOBTB3, COG6, RP11-114F3.5, HCN2, CTD-2010I16.1, GTF3C4, WDR47, AIDA, C11orf87, B4GALNT1, SLC16A2, ZSWIM5P1, ATP6AP2, GS1-184P14.2,
CUL4B, BPGM, MKX, RP11-589M4.4, FKBP10, RP11-599B13.8, EVC, PARVA, C5orf15, GOLGA7, PDGFRA, PATL1, SLC36A4, RCBTB1, NID2, MID2, COPS8, ZNF281, VAMP3, SPATA31H1, SLC7A11, MMP2, TSHZ3, C5orf22, OGFRL1,
SGCB, EFCAB14, CRISPLD2, RND3, ATXN10, KCTD10, SNX19, AZI2, IRX2, RASA3, GSK3B, SYPL2, TRPC1, PCDHGA12, MBTPS2, LHFPL6, UBLCP1, DNM1P34, ITGAV, GLIS1, TUSC3, RP5-878I13.2, KIRREL1, PRDM8, CACNA2D1,
FKTN, TGFBI, AXL, ANKRD28, TWSG1, ZFP36L1, DSTNP1, MSANTD3, CLDND1, WDFY1, AC009336.19, SCN8A, RP11-72M10.4, LRP11, RBPJ, DRAM1, KLHL10, MMP14, SS18, RIMOC1, ZBTB4, GRIA1, SHANK1, PCDHGB5, MARF1
